negative regulation of interleukin-5 production
Homo sapiens, miEAA, miRPathDB GO Biological process mature

microRNAs (1):
hsa-miR-34a-5p
